# TG(18:0/18:4(6Z,9Z,12Z,15Z)/22:6(4Z,7Z,10Z,13Z,16Z,19Z))

Organism: Homo sapiens
Source: Harmonizome dataset HMDB Metabolites of Enzymes
Set type: metabolite
Association: protein-metabolite associations by manual literature curation
Measurement: association by literature curation

Genes (34):
APOA1, APOA4, APOA5, APOB, APOC3, APOE, CD36, CEL, CES1, CETP, CPT1A, CPT1B, CPT2, DGAT1, DGAT2, LIPA, LIPC, LIPE, LIPF, LIPG, LPL, MGLL, MOGAT1, MOGAT2, MOGAT3,
MTTP, P4HB, PLB1, PNLIP, PNLIPRP1, PNLIPRP2, PNPLA3, PNPLA4, SLC27A1

Link: http://www.hmdb.ca/metabolites/HMDB45341
